phenylserine aldolase activity
Bos taurus, Gene Ontology annotations

Catalysis of the reaction: L-threo-3-phenylserine = benzaldehyde + glycine.

Identifier: GO:0050179
Parent terms: is a aldehyde-lyase activity
Aspect: molecular function
Evidence codes: IEA electronic annotation; ISS sequence or structural similarity

Genes annotated directly (1):
- SHMT1 (serine hydroxymethyltransferase 1): enables, IEA; ISS
